# valyl-tRNA aminoacylation

Organism: Schizosaccharomyces pombe
Source: Gene Ontology annotations
Aspect: biological process
Evidence codes: IBA biological aspect of ancestor; IEA electronic annotation

The process of coupling valine to valyl-tRNA, catalyzed by valyl-tRNA synthetase. The valyl-tRNA synthetase is a class-I synthetase. The activated amino acid is transferred to the 2'-OH group of a valine-accetping tRNA. The 2'-O-aminoacyl-tRNA will ultimately migrate to the 3' position via transesterification.

Genes annotated directly (2):
- vrs1 (valine--tRNA (Val) ligase Vrs1/Vas1): involved in, IEA; IBA
- vrs2 (valine--tRNA (Val) ligase Vrs2/Vas2): involved in, IEA; IBA

Identifier: GO:0006438
Parent terms: is a tRNA aminoacylation for protein translation
